Organism: Gallus gallus
Source: miEAA, miRBase Chromosomes mature

microRNAs (45):
- gga-miR-6660-3p
- gga-miR-12218-3p
- gga-miR-3529
- gga-miR-1813
- gga-miR-9b-5p
- gga-miR-3540
- gga-miR-6550-3p
- gga-miR-6550-5p
- gga-miR-6596-3p
- gga-miR-1722-5p
- gga-miR-6703-3p
- gga-miR-9b-3p
- gga-miR-204
- gga-miR-12218-5p
- gga-miR-1680-3p
- gga-miR-2128
- gga-miR-190a-3p
- gga-miR-1670
- gga-miR-6596-5p
- gga-miR-9-5p
- gga-miR-1642
- gga-miR-12216-3p
- gga-miR-1720-3p
- gga-miR-184-5p
- gga-miR-6625-5p
- gga-miR-184-3p
- gga-miR-6575-5p
- gga-miR-6692-5p
- gga-miR-12216-5p
- gga-miR-1680-5p
- gga-miR-1720-5p
- gga-miR-1623
- gga-miR-1574-3p
- gga-miR-184b-5p
- gga-miR-147
- gga-miR-7
- gga-miR-1737
- gga-miR-1722-3p
- gga-miR-12217-3p
- gga-miR-190a-5p
- gga-miR-1574-5p
- gga-miR-1688
- gga-miR-184b-3p
- gga-miR-6575-3p
- gga-miR-1794

microRNA set: Chromosome 10
